Gene set: CAMK2A
Organism: Homo sapiens
Source: Harmonizome dataset Hub Proteins Protein-Protein Interactions
Set type: hub protein
Association: protein-hub protein associations from aggregated protein-protein interaction data
Measurement: association by data aggregation
calcium/calmodulin-dependent protein kinase II alpha. The product of this gene belongs to the serine/threonine protein kinases family, and to the Ca(2+)/calmodulin-dependent protein kinases subfamily. Calcium signaling is crucial for several aspects of plasticity at glutamatergic synapses. This calcium calmodulin-dependent protein kinase is composed of four different chains: alpha, beta, gamma, and delta. The alpha chain encoded by this gene is required for hippocampal long-term potentiation (LTP) and spatial learning. In addition to its calcium-calmodulin (CaM)-dependent activity, this protein can undergo autophosphorylation, resulting in CaM-independent activity. Two transcript variants encoding distinct isoforms have been identified for this gene. [provided by RefSeq, Nov 2008] (NCBI Entrez Gene Database, 815)
Link: http://www.ncbi.nlm.nih.gov/gene/815

Genes (155):
NR1H2, NOS3, ATP2A2, DLG1, RYR1, GRIN2A, CDK5R1, RAF1, NOS1, PPP1CC, ADCY3, ITPKA, GABRG2, SLN, ACTN2, CAMLG, CALML3, GABBR1, PRKN, ATF1, RYR2, FBXO43, PLA2G1B, BAG6, CALML5,
ABI1, CARD11, SNCA, CALML6, CREM, CLCN3, CALM2, MAP2, EGFR, PPM1F, GRM5, KRT18, CHN1, PPP1R12A, TH, IQGAP1, PLEC, MAP3K5, GRIN1, GRIN2B, ACTN1, DAPK2, NEFL, MPDZ, PRKCB,
FLNA, PPP2R5C, CABP1, GPBP1, RIMS1, IRF3, CAMK2N2, GRIA2, PEA15, CAMK1, GRIA1, PPP1R14A, PTPRA, PPP1CB, CFL2, STX3, RASGRF1, ITGB1BP1, LRRC7, VAPA, MAP3K7, RRAD, PPP1R9B, RPH3A, SYNGAP1,
PTK2, CACNA1B, ACTN4, YWHAQ, MAPT, GRIA4, KCND2, HDAC5, KRT8, SQSTM1, GRM1, HRH1, ALOX5, SLC6A3, PDCD6IP, PLA2G4A, DLG3, BLNK, QDPR, CACNA1C, CDKN1B, DLG4, PPP1CA, PDC, CHAT,
GLO1, ETS2, SRF, ACTN3, CAMK2B, CEBPB, GFPT1, IL6ST, CDK5R2, CALM3, OPRM1, ETS1, ITGB1, ESPL1, HSF1, GIT1, ADCY8, SPR, TIAM1, VPS72, IFIT3, CAMK2A, CPSF6, TANC1, NR2F6,
KIF17, CAMK2D, PAIP1, PLCG1, STMN1, PLN, PLCB3, CREB1, SYN1, CAMK4, ERBB2, ACTG1, GFAP, CD5, YWHAB, VIM, RCHY1, MYO5A, GABRB1, SMAD2, CSNK1E, MYRIP, KPNB1, CALM1, CD44,
CHMP5, SYT1, TPH2, NCAPH, MYOG
